Compound: PD013399
Species: Homo sapiens
Database: Probes & Drugs

Targets (6):
- FTL (ferritin light chain): biochemical pActivity 4.65
- KMT2A (lysine methyltransferase 2A): biochemical pActivity 4.8
- MAPT (microtubule associated protein tau): biochemical pActivity 5.1
- MEN1 (menin 1): biochemical pActivity 4.8
- POLB (DNA polymerase beta): biochemical pActivity 4.25
- RORC (RAR related orphan receptor C): biochemical pActivity 4.95
